Organism: Homo sapiens
Source: GeneSigDB
Tissue: Sarcoma
Study organism: Human
Platform: affy_U133A
Source paper: PMID 16168083, Table21

Genes (55):
- ISLR (immunoglobulin superfamily containing leucine rich repeat)
- PLCB4 (phospholipase C beta 4)
- SHANK2 (SH3 and multiple ankyrin repeat domains 2)
- LUM (lumican)
- ZFHX4 (zinc finger homeobox 4)
- PTPRD (protein tyrosine phosphatase receptor type D)
- TRIB2 (tribbles pseudokinase 2)
- ACOT7 (acyl-CoA thioesterase 7)
- ABCG2 (ATP binding cassette subfamily G member 2 (JR blood group))
- TGFA (transforming growth factor alpha)
- RRAGD (Ras related GTP binding D)
- PRAME (PRAME nuclear receptor transcriptional regulator)
- SEPTIN6 (septin 6)
- DUSP6 (dual specificity phosphatase 6)
- P3H2 (prolyl 3-hydroxylase 2)
- EPB41L4B (erythrocyte membrane protein band 4.1 like 4B)
- CDH1 (cadherin 1)
- PDE4DIP (phosphodiesterase 4D interacting protein)
- CST6 (cystatin E/M)
- ANO1 (anoctamin 1)
- DIRAS2 (DIRAS family GTPase 2)
- CDCP1 (CUB domain containing protein 1)
- PDGFRA (platelet derived growth factor receptor alpha)
- MYL4 (myosin light chain 4)
- MREG (melanoregulin)
- AHNAK2 (AHNAK nucleoprotein 2)
- SOX11 (SRY-box transcription factor 11)
- PLA2G5 (phospholipase A2 group V)
- CDH2 (cadherin 2)
- CTAG2 (cancer/testis antigen 2)
- DCN (decorin)
- HSPB2 (heat shock protein family B (small) member 2)
- TPM2 (tropomyosin 2)
- SPRY4 (sprouty RTK signaling antagonist 4)
- ETV1 (ETS variant transcription factor 1)
- SIX2 (SIX homeobox 2)
- FGF1 (fibroblast growth factor 1)
- CHN1 (chimerin 1)
- LGR5 (leucine rich repeat containing G protein-coupled receptor 5)
- TRIL (TLR4 interactor with leucine rich repeats)
- EMX2 (empty spiracles homeobox 2)
- SPRY2 (sprouty RTK signaling antagonist 2)
- PRUNE2 (prune homolog 2 with BCH domain)
- AGTR2 (angiotensin II receptor type 2)
- ADGRG2 (adhesion G protein-coupled receptor G2)
- ADH1B (alcohol dehydrogenase 1B (class I), beta polypeptide)
- SPARCL1 (SPARC like 1)
- MPPED2 (metallophosphoesterase domain containing 2)
- ACTA1 (actin alpha 1, skeletal muscle)
- ANKH (ANKH inorganic pyrophosphate transport regulator)
- LAMB1 (laminin subunit beta 1)
- TFPI2 (tissue factor pathway inhibitor 2)
- PTX3 (pentraxin 3)
- SMAD6 (SMAD family member 6)
- WNT5A (Wnt family member 5A)

Signature: Sarcoma_Henderson05_66genes
Additional data file 2b: sets of distinct genes for many single mesenchymal tumors or composite groups
